Gene list: Glioma
Species: Homo sapiens
Database: Harmonizome dataset DisGeNET Gene-Disease Associations
Link: https://www.disgenet.org/browser/0/1/0/C0017638
Set type: disease
Association: gene-disease associations curated from genetic association studies
Measurement: genetic association by data aggregation from genome-wide association and other genetic association studies

Genes (2605):
A1CF, ABCA1, ABCA4, ABCB1, ABCB4, ABCB6, ABCC1, ABCC3, ABCC4, ABCC5, ABCC6, ABCE1, ABCG2, ACAT1, ACE, ACKR3, ACOD1, ACOT11, ACOT7, ACP3, ACRBP, ACSBG1, ACSL1, ACSL3, ACSL4,
ACSL5, ACSS2, ACTB, ACTBL2, ACTC1, ACTG1, ACTG2, ACTL6A, ACTN4, ACTR2, ACVR1, ACVR1B, ACYP2, ADA, ADA2, ADAM10, ADAM17, ADAM22, ADAM23, ADAM9, ADAMTS1, ADAMTS5, ADAMTS8, ADAR, ADARB1,
ADARB2, ADCY10, ADCY2, ADCY8, ADCYAP1, ADCYAP1R1, ADGB, ADGRB1, ADGRE2, ADGRE3, ADGRE5, ADGRF1, ADGRG1, ADGRL4, ADIPOQ, ADIPOR1, ADK, ADM, ADORA1, ADORA2A, ADRA1A, ADRA2B, ADRB2, ADSL, AEBP1,
AGAP2, AGER, AGFG1, AGGF1, AGK, AGO2, AGPS, AHNAK, AHR, AHSA1, AICDA, AIF1, AIFM1, AIM2, AIMP1, AIMP2, AJAP1, AJUBA, AKAP12, AKAP6, AKR1B1, AKT1, AKT1S1, AKT2, AKT3,
ALAD, ALB, ALDH1A1, ALDH1A3, ALK, AMACR, AMBP, AMPD1, ANG, ANGPT1, ANGPT2, ANGPT4, ANGPTL1, ANGPTL2, ANKRD36B, ANKRD49, ANO1, ANO6, ANP32A, ANPEP, ANTXR2, ANXA1, ANXA2, ANXA5, ANXA6,
ANXA7, AP2A1, APAF1, APC, APC2, APEX1, APLN, APLNR, APLP2, APOBEC3B, APOC2, APOD, APOE, APP, APPL2, APRT, AQP1, AQP4, AQP9, AR, ARAF, ARC, ARCN1, AREG, ARF6,
ARHGAP15, ARHGAP24, ARHGAP35, ARHGAP9, ARHGDIA, ARHGEF11, ARHGEF2, ARHGEF26, ARHGEF28, ARHGEF6, ARHGEF7, ARL2, ARL3, ARL4A, ARL4D, ART1, ASCC1, ASCL1, ASIC2, ASIC3, ASIC4, ASL, ASPA, ASPG, ASPM,
ATF2, ATF4, ATF5, ATF6, ATG4A, ATG4C, ATG4D, ATG7, ATIC, ATM, ATN1, ATP1A1, ATP1A3, ATP1B2, ATP23, ATP6AP2, ATP7A, ATR, ATRN, ATRX, AURKA, AURKB, AXIN2, AXL, AZIN2,
B4GALT5, BABAM2, BAD, BAG1, BAG3, BAMBI, BAP1, BATF3, BAX, BCAN, BCAP31, BCAR1, BCAT1, BCL10, BCL11B, BCL2, BCL2L1, BCL2L12, BCL2L2, BCL2L2-PABPN1, BCL3, BCL6, BCOR, BDH1, BDKRB2,
BDNF, BECN1, BEX2, BGN, BHLHE22, BHLHE40, BHLHE41, BICRA, BIRC3, BIRC5, BLACAT1, BMAL1, BMI1, BMP4, BMP7, BMPR2, BNIP3, BPTF, BRAF, BRAP, BRCA1, BRCA2, BRCC3, BRD4, BRD7,
BRD8, BRMS1, BRMS1L, BRS3, BSG, BTBD10, BTF3, BTG1, BTG2, BTK, BTRC, BUB1, C10orf88, C1D, C1QBP, C2orf80, CA10, CA11, CA2, CA9, CAB39, CACNA2D3, CACYBP, CADM1, CADM2,
CADM3, CADM4, CALCA, CALCR, CALD1, CALM1, CALM2, CALM3, CALML3, CALR, CAMK2B, CAMK2G, CAMKK2, CAMKMT, CAMP, CAPG, CAPNS1, CARD10, CARD11, CASK, CASP1, CASP2, CASP3, CASP6, CASP8,
CASP9, CASZ1, CAT, CAV1, CAV2, CAVIN1, CAVIN2, CBL, CBX3, CBX5, CBX7, CCK, CCL18, CCL2, CCL20, CCL22, CCL5, CCL8, CCN1, CCN2, CCNA1, CCNB1, CCNB2, CCND1, CCND2,
CCND3, CCNE1, CCNF, CCNG2, CCNH, CCNO, CCNY, CCR10, CCR4, CCR5, CCR6, CCR7, CCT4, CCT8, CD109, CD151, CD163, CD164, CD2, CD200, CD24, CD247, CD27, CD274, CD276,
CD28, CD34, CD40, CD40LG, CD44, CD46, CD47, CD48, CD68, CD70, CD74, CD80, CD82, CD86, CD8A, CD93, CD99, CDC20, CDC25A, CDC25B, CDC25C, CDC42, CDC45, CDCA7L, CDH1,
CDH11, CDH13, CDH18, CDH2, CDH22, CDH4, CDH5, CDK1, CDK10, CDK14, CDK15, CDK16, CDK2, CDK2AP1, CDK2AP2, CDK4, CDK5, CDK6, CDK7, CDK8, CDKN1A, CDKN1B, CDKN1C, CDKN2A, CDKN2B,
CDKN2C, CDKN2D, CDKN3, CDX2, CEACAM1, CEACAM5, CEBPA, CEBPB, CEBPD, CEBPZ, CELF1, CELF2, CENPU, CEP128, CEP55, CERS1, CES2, CFAP97, CFH, CFL1, CFLAR, CHAC1, CHAF1A, CHD1, CHD4,
CHD5, CHD7, CHEK1, CHEK2, CHI3L1, CHKA, CHL1, CHPF, CHPT1, CHSY3, CIB1, CIC, CIITA, CILK1, CISD2, CISH, CITED4, CKAP2, CKAP4, CKAP5, CLC, CLCN2, CLCN3, CLCN4, CLCN5,
CLCN7, CLDN5, CLEC5A, CLIC1, CLIC4, CLK1, CLOCK, CLPTM1L, CMIP, CMPK1, CMPK2, CMTM6, CNR1, CNTF, CNTFR, CNTN1, CNTN2, CNTNAP2, COL11A2, COL18A1, COL3A1, COL4A1, COL4A3, COL9A1, COL9A2,
COL9A3, COMMD3-BMI1, COMP, COP1, COPG1, COPS5, COTL1, COX4I1, COX5A, COX5B, COX7A2, COX8A, CP, CPA4, CPAP, CPE, CPEB1, CPEB3, CPEB4, CPOX, CPQ, CREB1, CREB3L1, CRH, CRHR1,
CRISP2, CRK, CRLF3, CRMP1, CRP, CRY1, CRY2, CRYAB, CSF1, CSF1R, CSF2, CSF3, CSK, CSPG4, CSRP3, CST3, CST6, CTAG1A, CTAG1B, CTBP1, CTBP2, CTC1, CTLA4, CTNNB1, CTNNBIP1,
CTNND1, CTNND2, CTSB, CTSD, CTSK, CTSL, CTTN, CUEDC2, CUL1, CUX1, CX3CL1, CX3CR1, CXCL1, CXCL10, CXCL11, CXCL12, CXCL14, CXCL16, CXCL17, CXCL8, CXCL9, CXCR2, CXCR3, CXCR4, CXCR6,
CYC1, CYGB, CYLD, CYP17A1, CYP19A1, CYP1A1, CYP1B1, CYP27B1, CYP2B6, CYP2C9, CYP2D6, CYP2E1, CYP2J2, CYP4B1, CYP4X1, DAAM2, DACH1, DACT2, DAG1, DAO, DAP3, DAPK2, DAXX, DBN1, DBP,
DBT, DCAF1, DCC, DCK, DCN, DCT, DCTN4, DCTN6, DCUN1D1, DCX, DDIT3, DDIT4, DDR1, DDX23, DDX5, DDX59, DDX6, DECR1, DENR, DEPDC1, DERL1, DES, DHCR24, DHDDS, DHX15,
DIABLO, DIAPH1, DICER1, DIRAS1, DIRAS3, DIXDC1, DKC1, DKK1, DKK3, DLK1, DLL1, DLL3, DLL4, DMBT1, DMXL1, DNAJA3, DNALI1, DNM1, DNM1L, DNM2, DNM3, DNMT1, DNMT3A, DNMT3B, DOCK1,
DPEP1, DPF2, DPP4, DRD5, DSC3, DSPP, DSTN, DTX3L, DUSP1, DUSP2, DUSP26, DUSP4, DVL1, DVL2, DYM, DYNC2H1, DYNLL2, DYRK1A, DYRK2, E2F1, E2F2, E2F3, E2F7, EBAG9, EBI3,
EBP, ECRG4, ECT2, EDN1, EDNRA, EDNRB, EEF1G, EEF2K, EFEMP1, EFNA1, EFNB2, EFNB3, EGF, EGFL7, EGFR, EGLN2, EGLN3, EGR1, EHD3, EIF2AK1, EIF3A, EIF3C, EIF3D, EIF3I, EIF3K,
EIF4E, EIF4EBP2, ELAVL1, ELF4, ELK1, ELK4, ELL2, ELMO1, ELOVL2, EMC10, EMP1, EMP2, EMP3, EMX2, EN2, ENG, ENO1, ENOPH1, ENOSF1, ENTPD1, EPAS1, EPHA1, EPHA2, EPHA3, EPHA4,
EPHA5, EPHA8, EPHB2, EPHB4, EPN3, EPO, EPOR, EPS8, EPS8L1, ERBB2, ERBB3, ERCC1, ERCC2, ERCC4, ERCC5, EREG, ERN1, ERVW-1, ESM1, ESR1, ESR2, ESRRA, ETFA, ETS1, ETV4,
EXT1, EYA4, EZH1, EZH2, EZR, F10, F11R, F2, F2R, F2RL1, F3, FABP7, FADD, FAM107A, FAM133A, FAM168B, FANCD2, FAP, FAS, FASLG, FASN, FAT1, FBLIM1, FBP1, FBRS,
FBXL18, FBXO8, FBXW7, FCER1A, FCGR1A, FDXR, FECH, FEN1, FERMT2, FERMT3, FEZF1, FGF1, FGF13, FGF2, FGF4, FGF7, FGF9, FGFR1, FGFR2, FGFR3, FGL2, FHL2, FHL3, FHL5, FHOD3,
FIS1, FKBP4, FKBP5, FLG, FLNB, FLNC, FLOT2, FLT1, FLT3LG, FLT4, FMOD, FMR1NB, FN1, FNDC3A, FOCAD, FOLH1, FOS, FOSB, FOSL1, FOSL2, FOXA1, FOXA2, FOXC1, FOXC2, FOXD1,
FOXD2, FOXG1, FOXK1, FOXK2, FOXL1, FOXM1, FOXO1, FOXO3, FOXP1, FOXP3, FOXQ1, FOXR2, FPGS, FPR1, FPR2, FRAT1, FRK, FSCN1, FSD1, FSD1L, FSTL1, FTH1, FUBP1, FURIN, FUS,
FUT4, FXN, FZD2, FZD4, FZD7, G0S2, G6PD, GAB1, GAB2, GAB3, GABPA, GAD1, GADD45A, GADL1, GAL, GAL3ST1, GALNT2, GALNT7, GAP43, GAPDH, GAS1, GAS6, GAST, GATA2, GATA6,
GATAD1, GATAD2B, GATD3, GBP1, GBP3, GCLC, GCLM, GDE1, GDF15, GDNF, GEMIN7, GFAP, GGCT, GGNBP2, GH1, GINS2, GIPC1, GJA1, GJB2, GJB6, GLB1, GLDC, GLI1, GLI2, GLI3,
GLIPR1, GLIPR2, GLO1, GLP1R, GLS, GLS2, GLUD1, GLUD2, GLUL, GNRHR, GOLGA3, GOLGA7, GOLM1, GOLPH3, GOPC, GORASP1, GOSR1, GPC1, GPC5, GPD1, GPD2, GPI, GPIHBP1, GPNMB, GPR158,
GPR37L1, GPR42, GPR65, GPX1, GPX4, GRAP2, GREM1, GRIA1, GRIN2B, GRK5, GRK6, GRM1, GRM3, GRM8, GSC, GSDMC, GSK3B, GSN, GSTK1, GSTM1, GSTM2, GSTM3, GSTO1, GSTP1, GSTT1,
GTF2H1, GUCY1A1, GUCY1B1, H2AC18, H2AC19, H2AC20, H2AX, H3-3A, H3-3B, H3C1, H3C10, H3C11, H3C12, H3C2, H3C3, H3C4, H3C6, H3C7, H3C8, H4C1, H4C11, H4C12, H4C13, H4C14, H4C15,
H4C16, H4C2, H4C3, H4C4, H4C5, H4C6, H4C8, H4C9, HAP1, HAPLN4, HAS2, HAVCR2, HAX1, HBEGF, HBP1, HCLS1, HDAC1, HDAC2, HDAC3, HDAC4, HDAC5, HDAC6, HDAC9, HDGF, HEATR1,
HEATR3, HEATR6, HELLS, HERC5, HERPUD1, HES1, HES5, HES6, HEXA, HEXB, HFE, HGF, HHAT, HHIP, HHLA2, HIC1, HIF1A, HIPK2, HIPK3, HIVEP2, HK1, HK2, HLA-A, HLA-B, HLA-C,
HLA-DMA, HLA-DQA1, HLA-DRB1, HLA-E, HLA-F, HLA-G, HMBOX1, HMG20B, HMGA1, HMGA2, HMGB1, HMGB2, HMGCR, HMGN5, HMMR, HMOX1, HNF4A, HNRNPA1, HNRNPC, HNRNPDL, HNRNPF, HNRNPK, HNRNPU, HOOK2, HOXA10,
HOXA11, HOXA13, HOXA3, HOXA4, HOXA5, HOXA7, HOXA9, HOXB1, HOXB13, HOXB3, HOXB7, HOXB9, HOXC10, HOXC4, HOXC6, HOXC8, HOXD10, HOXD4, HOXD9, HP, HPGDS, HPR, HPSE, HRAS, HRC,
HRG, HSDL2, HSF1, HSP90AA1, HSP90B1, HSPA1A, HSPA1B, HSPA4, HSPA5, HSPA8, HSPB1, HSPB2, HSPB3, HSPG2, HTATIP2, HTR1A, HTR1E, HTR2C, HTR5A, HTR6, HYAL1, HYAL2, HYAL3, ICAM1, ICOSLG,
ID1, ID2, ID4, IDH1, IDH2, IDO1, IER3, IFI27, IFI30, IFITM3, IFNA1, IFNA13, IFNB1, IFNG, IGF1, IGF1R, IGF2, IGF2BP1, IGF2BP2, IGF2BP3, IGFBP1, IGFBP2, IGFBP3, IGFBP4, IGFBP6,
IGFBP7, IGSF1, IKBIP, IKBKB, IKBKE, IL10, IL12A, IL12B, IL13, IL13RA1, IL13RA2, IL15, IL16, IL17A, IL17D, IL17RA, IL17RD, IL18, IL18R1, IL1A, IL1B, IL1RN, IL2, IL21, IL22,
IL22RA2, IL23A, IL24, IL27, IL2RA, IL2RB, IL33, IL4, IL4R, IL5, IL6, IL6ST, IL7, ILF2, ILK, IMP3, IMPA1, INA, ING1, ING2, ING4, ING5, INS, INSR, INTU,
IQGAP1, IQSEC2, IRAK4, IRF1, IRF3, IRF7, IRF9, IRGM, IRS1, IRX1, ISG20, ISYNA1, ITGA2B, ITGA3, ITGA4, ITGA5, ITGAV, ITGAX, ITGB1, ITGB3, ITGB4, ITGB5, ITGB6, ITGB8, ITIH4,
ITK, ITPKA, ITPRID2, ITSN1, JAG1, JAK1, JAK2, JAM3, JARID2, JDP2, JMJD6, JUN, KANK2, KAT2A, KAT8, KAZALD1, KCNA10, KCNA3, KCNA5, KCNB1, KCNH1, KCNK1, KCNMA1, KCNMB1, KCTD2,
KDM1A, KDM2B, KDM4A, KDM5A, KDM5B, KDM6B, KDR, KEAP1, KHDRBS1, KHK, KHSRP, KIAA1549, KIF14, KIF1B, KIF20A, KIF23, KIF26B, KIF2A, KIF2C, KIF5B, KIR3DL3, KIT, KLC1, KLF13, KLF16,
KLF2, KLF4, KLF5, KLF6, KLF7, KLF8, KLF9, KLK2, KLK6, KLRC4-KLRK1, KLRK1, KMT2A, KMT2B, KMT2C, KMT2D, KMT5A, KNG1, KPNA2, KPNB1, KRAS, KRIT1, KRT1, L1CAM, LACTB, LAMA4,
LAMA5, LAMB1, LAMB2, LAMC1, LAMC2, LAMTOR2, LAPTM4B, LARP4B, LARP6, LASP1, LAT, LATS1, LATS2, LBP, LCK, LCN2, LDHA, LDLR, LEP, LEPR, LETMD1, LGALS1, LGALS14, LGALS3, LGALS9,
LGI1, LGI3, LGI4, LGMN, LGR4, LGR5, LHFPL3, LHX9, LIF, LIG1, LIG4, LILRB1, LIM2, LIMS1, LIN28A, LIN9, LINC02210-CRHR1, LITAF, LLGL1, LMF1, LMO2, LNX1, LOC100507703, LOC102724023, LOX,
LOXL2, LPAR2, LPL, LRG1, LRIG1, LRIG2, LRIG3, LRP1, LRP5, LRRC31, LRRC4, LRRC8A, LSS, LUM, LYN, LYZ, LZTR1, MACC1, MAD1L1, MAD2L1, MAD2L2, MAG, MAGEA2, MAGEA6, MAGED1,
MAGED4, MAGED4B, MAGI3, MAGT1, MAK16, MALT1, MAML2, MAOA, MAOB, MAP1B, MAP1LC3B, MAP2, MAP2K1, MAP2K2, MAP2K3, MAP2K4, MAP2K7, MAP3K1, MAP3K14, MAP3K21, MAPK1, MAPK14, MAPK3, MAPK7, MAPK8,
MAPK8IP1, MAPKAP1, MARCHF8, MARCKS, MARCKSL1, MARK4, MAS1, MBD1, MBD2, MBD4, MBL2, MBP, MBTPS1, MCAM, MCL1, MCM2, MCM3, MCM6, MCM7, MCOLN2, MCPH1, MCRS1, MCUB, MDC1, MDK,
MDM2, MDM4, ME1, MECOM, MECP2, MED1, MED25, MEF2C, MEF2D, MEFV, MEGF10, MELK, MELTF, MEN1, MEOX2, MERTK, MET, METAP2, METTL3, MFAP1, MGAT1, MGAT5, MGMT, MGP, MIA,
MIB1, MIB2, MICA, MIIP, MINDY4, MITF, MKI67, MKNK1, MKS1, MLH1, MLH3, MLKL, MLLT10, MME, MMP1, MMP12, MMP13, MMP14, MMP15, MMP16, MMP2, MMP26, MMP28, MMP3, MMP7,
MMP9, MMRN1, MMUT, MOK, MOV10, MPC1, MPC2, MPG, MPHOSPH6, MPI, MPRIP, MPZ, MRC1, MRC2, MRE11, MRPL28, MRPL42, MSC, MSH2, MSH3, MSH6, MSI1, MSN, MSR1, MST1,
MT-CO1, MT-CO2, MT1A, MT1B, MT1E, MT1F, MT1G, MT1H, MT1M, MT1X, MTA2, MTA3, MTAP, MTDH, MTHFD2, MTHFR, MTMR3, MTNR1A, MTOR, MTRR, MUC1, MUTYH, MVD, MVP, MX1,
MXD1, MXI1, MYB, MYBL1, MYBL2, MYBPH, MYC, MYCBP, MYCN, MYH10, MYH2, MYL11, MYL2, MYLK, MYO1B, MYT1L, NAA25, NAF1, NAMPT, NANOG, NANS, NAP1L1, NAPRT, NAT2, NBEAL1,
NBN, NCF2, NCOA1, NCR1, NCR3LG1, NDC80, NDEL1, NDRG1, NDRG2, NDRG4, NDUFA13, NEDD4, NEDD4L, NEDD9, NEFL, NEK2, NELFE, NELL1, NEO1, NES, NF1, NF2, NFAT5, NFATC1, NFATC2,
NFATC3, NFATC4, NFE2L2, NFIB, NFIL3, NFIX, NFKB1, NFKBIA, NGB, NGF, NGFR, NHERF1, NHS, NIBAN2, NINJ2, NKAP, NKX2-1, NLGN3, NLK, NLRC4, NLRP12, NLRP2, NLRP3, NME1, NMI,
NOB1, NOC2L, NOD2, NOG, NOMO1, NOP2, NOP53, NOS1, NOS1AP, NOS2, NOTCH1, NOTCH2, NOTCH3, NOVA1, NOVA2, NOX1, NOX4, NPM1, NPPC, NPRL2, NPY, NQO1, NR1I2, NR2C2, NR2E1,
NR2F2, NR3C1, NRAS, NREP, NRG1, NRP1, NRP2, NRXN3, NSD1, NSUN5, NT5C3A, NT5DC2, NT5E, NTF3, NTN1, NTRK1, NTRK2, NTRK3, NTS, NTSR1, NUAK2, NUCLEOLIN, NUF2, NUMBL, NUP62,
NUP98, NUSAP1, NXT1, OCLN, ODC1, OIP5, OLIG2, OPA1, OPCML, OPRD1, OPRK1, OPTN, OR2AG1, ORAI1, ORAI2, ORMDL3, OSM, OSMR, OXCT1, P2RX4, P2RX7, P2RY1, P2RY12, P2RY14, P4HA1,
P4HB, PAEP, PAH, PAK1, PAK4, PAK5, PAM, PANX2, PAQR3, PAQR7, PARK7, PARP1, PASD1, PATZ1, PAWR, PAX3, PAX6, PAXX, PBK, PBOV1, PBX3, PCBD1, PCBD2, PCBP2, PCDH10,
PCDH8, PCDH9, PCDHGA11, PCED1B, PCGF1, PCLAF, PCMT1, PCNA, PCSK1, PCSK6, PDAP1, PDCD1, PDCD1LG2, PDCD4, PDCD5, PDE4C, PDE5A, PDGFA, PDGFB, PDGFRA, PDGFRB, PDIA3, PDIK1L, PDK1, PDK3,
PDK4, PDLIM1, PDLIM5, PDPN, PDXDC1, PDXP, PEA15, PEBP1, PEBP4, PECAM1, PEG10, PEG3, PER1, PER2, PER3, PF4, PFKFB4, PFN1, PGAM1, PGK1, PGPEP1, PGRMC1, PHB1, PHC1, PHEX,
PHF14, PHF19, PHF20, PHF21A, PHGDH, PHLDA1, PHLDB1, PHLPP1, PHLPP2, PHYHIPL, PIAS3, PID1, PIEZO1, PIEZO2, PIK3C2B, PIK3CA, PIK3CB, PIK3CD, PIK3CG, PIK3R1, PIK3R3, PIN1, PINX1, PITX1, PIWIL1,
PIWIL2, PIWIL4, PKD1, PKD2, PKD2L1, PKM, PKP2, PLA2G4C, PLA2G5, PLAAT4, PLAT, PLAU, PLAUR, PLCB1, PLCG1, PLCL1, PLD1, PLD2, PLEK, PLEKHA8, PLEKHG5, PLEKHO1, PLG, PLK1, PLK4,
PLOD2, PLOD3, PLP1, PLP2, PLTP, PLXNB3, PMEPA1, PMP22, PMS1, PMS2, PNLIP, PNO1, PNPLA2, POLB, POLD1, POLD3, POLD4, POLDIP2, POLE4, POLK, POLL, POLM, POLR2A, POLR3B, POMC,
PON1, POR, POSTN, POT1, POTEH, POTEM, POU3F3, POU5F1, PPARA, PPARG, PPIA, PPIF, PPIL1, PPIL3, PPM1D, PPP1R13L, PPP1R2C, PPP1R9B, PPP5C, PRAC2, PRAP1, PRC1, PRDM1, PRDM13, PRDM2,
PRDX1, PRDX2, PRDX5, PREP, PRKAA1, PRKAA2, PRKAB1, PRKACG, PRKCA, PRKCB, PRKCD, PRKCE, PRKCI, PRKD2, PRKDC, PRKG2, PRKN, PRL, PRMT1, PRMT5, PRNP, PROK2, PROM1, PROP1, PROX1,
PRPF31, PRR11, PRRT2, PRSS22, PRSS55, PRSS8, PSAP, PSCA, PSD, PSD3, PSD4, PSEN1, PSEN2, PSIP1, PSMB4, PSMB8, PSMD10, PSMD9, PSMG1, PTBP1, PTBP2, PTCH1, PTEN, PTF1A, PTGES,
PTGS1, PTGS2, PTH, PTHLH, PTK2, PTK2B, PTN, PTP4A3, PTPA, PTPN1, PTPN11, PTPN2, PTPN3, PTPN9, PTPRA, PTPRC, PTPRF, PTPRJ, PTPRT, PTPRU, PTPRZ1, PTPRZ2, PTTG1, PTTG1IP, PTX3,
PVR, PXN, PYGO2, QKI, QPCT, RAB10, RAB18, RAB1A, RAB21, RAB23, RAB27A, RAB27B, RAB2A, RAB34, RAB38, RAB3A, RAB3B, RAB42, RAB43, RAB5A, RAB6A, RAB8A, RAC1, RAC2, RAC3,
RACK1, RAD18, RAD50, RAD51, RAD51AP1, RAD51B, RAD52, RAD54L, RAF1, RALBP1, RANBP2, RANBP6, RANGAP1, RAP1B, RAP2A, RAP2B, RAPGEF4, RARB, RASA1, RASD1, RASGRF1, RASGRP3, RASSF1, RASSF10, RASSF4,
RASSF5, RAVER2, RB1, RBBP5, RBBP6, RBL2, RBM14, RBM14-RBM4, RBM17, RBM45, RBMS3, RBP1, RBPJ, RCAN1, RDH10, RDX, RECK, RECQL4, REG1A, REG4, RELA, RELB, REN, REPIN1, REST,
REV3L, REXO1, RFX1, RGCC, RGS3, RGS4, RHBDF1, RHOA, RHPN2, RICTOR, RIN2, RIOK3, RIOX1, RIPK1, RIPK2, RIPK3, RMC1, RMDN1, RMDN2, RMDN3, RNASE3, RNASEH2A, RNASEH2B, RND3, RNF112,
RNF138, RNF19A, RNF41, RNF5, ROBO1, ROBO4, ROCK1, ROCK2, RORA, RORB, ROS1, RPA3, RPAIN, RPL11, RPL34, RPL36, RPP14, RPS15, RPS6, RPS6KA1, RPS6KA3, RPS6KB1, RPSA, RPTOR, RRM1,
RRM2, RSPO1, RSU1, RTEL1, RTN4, RTN4R, RUNX1, RUNX2, RUNX3, RWDD3, RYK, RYR3, S100A1, S100A11, S100A13, S100A16, S100A4, S100A9, S100B, S1PR2, SAA4, SACK1F, SAE1, SAGE1, SALL4,
SAMD9, SAMSN1, SAP30BP, SASH1, SATB1, SCAI, SCD, SCN8A, SCNN1D, SCO2, SCUBE2, SCYL1, SDC1, SDC2, SDCBP, SDHAF2, SDHC, SDHD, SEC24D, SEL1L, SEMA3A, SEMA3B, SEMA3C, SEMA3G, SEMA4B,
SEMA5A, SEMA6A, SEMA7A, SEPTIN2, SEPTIN7, SERBP1, SERPINA3, SERPINB1, SERPINB2, SERPINE1, SERPINF1, SERPING1, SERPINH1, SESN2, SETD2, SF3B6, SFRP1, SFRP2, SFRP4, SGK1, SGMS1, SGMS2, SGSM3, SH3GL1, SH3GL2,
SH3GL3, SH3GLB1, SH3PXD2A, SHANK2, SHBG, SHC3, SHCBP1, SHH, SHMT2, SHOX2, SHPRH, SIAH1, SIGLEC7, SIL1, SIM2, SIRT1, SIRT2, SIRT3, SIRT6, SIRT7, SIX1, SIX3, SKA1, SKA2, SKI,
SKP2, SLAMF1, SLAMF8, SLC12A2, SLC12A9, SLC16A3, SLC16A4, SLC16A7, SLC16A8, SLC17A7, SLC18A1, SLC1A2, SLC1A3, SLC22A17, SLC22A3, SLC25A24, SLC25A3, SLC26A3, SLC27A2, SLC27A3, SLC29A1, SLC2A1, SLC2A3, SLC2A4RG, SLC2A5,
SLC30A9, SLC34A2, SLC35A1, SLC35A3, SLC37A4, SLC38A3, SLC39A11, SLC39A4, SLC44A1, SLC46A1, SLC50A1, SLC52A2, SLC52A3, SLC5A5, SLC5A8, SLC67A1, SLC6A3, SLC7A11, SLC7A5, SLC7A7, SLC8A2, SLC9A1, SLC9A5, SLC9A9, SLCO6A1,
SLFN5, SLIT1, SLIT2, SLK, SMAD1, SMAD2, SMAD3, SMAD4, SMAD6, SMAD7, SMARCA1, SMARCA2, SMARCA4, SMARCA5, SMARCB1, SMC1A, SMC2, SMC4, SMN1, SMN2, SMOC1, SMPD1, SMUG1, SMURF1, SMYD3,
SNAI1, SNAI2, SNAP91, SNCA, SND1, SNRNP70, SOAT1, SOCS3, SOD1, SOD2, SOD3, SORT1, SOS1, SOX1, SOX10, SOX13, SOX2, SOX21, SOX4, SOX5, SOX6, SOX7, SOX9, SP1, SP3,
SPAAR, SPARC, SPARCL1, SPDYA, SPHK1, SPHK2, SPHKAP, SPI1, SPINT2, SPOCD1, SPOCK1, SPOCK2, SPOP, SPP1, SPRY1, SPRY2, SPRY4, SPTLC1, SPZ1, SQSTM1, SRC, SRD5A1, SREBF2, SRGN, SRI,
SRPK1, SRPRB, SRRM2, SRSF1, SRSF3, SSRP1, SST, SSTR2, SSTR4, ST13, ST14, ST6GAL1, ST6GALNAC5, ST8SIA1, STAG2, STAR, STARD13, STAT1, STAT2, STAT3, STAT5A, STAT5B, STAT6, STC1, STEAP3,
STIM1, STIP1, STK11, STK17A, STK25, STK38L, STK4, STMN1, STMN3, STN1, STOML2, STPG4, STYK1, STYXL1, SUB1, SUCLG1, SULF2, SULT1A1, SULT2A1, SUMO1, SUV39H1, SUV39H2, SUZ12, SV2A, SVIP,
SYBU, SYF2, SYNM, SYP, SYT1, SYT14, SYT7, TAC1, TAC4, TACC3, TACR1, TACSTD2, TAFAZZIN, TAGLN2, TAL1, TAOK3, TAP1, TAT, TBC1D9, TBX1, TCF12, TCF3, TCF4, TCF7L2, TCFL5,
TCTN1, TEAD1, TEK, TENT4A, TENT5A, TEP1, TERF1, TERT, TET1, TET2, TET3, TEX11, TF, TFAM, TFAP2A, TFEB, TFF3, TFPI2, TFRC, TGFA, TGFB1, TGFB2, TGFBI, TGFBR2, TGIF2,
TGM2, THBS1, THBS2, THEM4, THY1, TICAM2, TIGAR, TIMELESS, TIMM8A, TIMP1, TIMP2, TIMP3, TINCR, TIPE2, TKT, TKTL1, TLK1, TLR2, TLR4, TLR7, TLR9, TM7SF2, TMED5, TMED7, TMED7-TICAM2,
TMEM167A, TMEM18, TMEM238L, TMEM45A, TMEM59, TMEM71, TMEM97, TMOD4, TMPRSS3, TMSB4X, TNC, TNF, TNFAIP2, TNFRSF10A, TNFRSF10B, TNFRSF10C, TNFRSF10D, TNFRSF11A, TNFRSF11B, TNFRSF12A, TNFRSF13B, TNFRSF19, TNFRSF1B, TNFRSF4, TNFRSF6B,
TNFRSF9, TNFSF10, TNFSF12, TNFSF12-TNFSF13, TNFSF15, TNFSF4, TNFSF8, TNIP1, TNK2, TNMD, TOGARAM1, TOP2A, TOX4, TP53, TP53BP1, TP53INP1, TP73, TPCN1, TPD52, TPD52L2, TPI1, TPM1, TPM3, TPPP, TPPP3,
TPT1, TRA, TRA2A, TRA2B, TRABD2B, TRADD, TRAF1, TRAF2, TRAF3, TRAF3IP2, TRAF5, TRAF6, TRAM1, TRAP1, TRAT1, TREH, TREM2, TREX1, TRIB1, TRIB2, TRIM11, TRIM14, TRIM24, TRIM27, TRIM28,
TRIM29, TRIM3, TRIM31, TRIM37, TRIM44, TRIM45, TRIM59, TRIM8, TRIOBP, TRPC1, TRPC5, TRPC6, TRPM7, TRPM8, TRPV1, TRPV2, TRPV4, TSACC, TSC2, TSHZ3, TSPAN31, TSPAN8, TSPO, TSPYL5, TTBK2,
TTC4, TTK, TTR, TTYH1, TUBB3, TUG1, TUSC2, TUSC3, TWIST1, TXN, TXNIP, TXNRD1, TYMP, TYMS, U2AF1, UBAP2, UBAP2L, UBD, UBE2C, UBE2I, UBE2N, UBE2S, UBE3C, UBXN1, UCHL1,
UCN, UCN3, UGP2, UGT8, UHRF1, UHRF2, ULK1, ULK2, UNC5A, UPF1, UPRT, UQCRC2, UQCRFS1, URGCP, USF1, USP1, USP15, USP17L2, USP17L24, USP17L25, USP17L26, USP17L27, USP17L28, USP17L29, USP17L30,
USP22, USP39, USP44, USP48, USP7, USP9X, UTRN, VAMP7, VAMP8, VANGL2, VASN, VASP, VAT1, VCAM1, VCAN, VCL, VDAC2, VDR, VEGFA, VEGFC, VEGFD, VHL, VIM, VIP, VPS37A,
VPS51, VPS72, VRK1, VSIG4, VSNL1, VTI1A, VTN, VWF, WASF2, WASL, WBP2, WDR1, WDR11, WEE1, WIF1, WLS, WNK1, WNK2, WNT1, WNT11, WNT2, WNT2B, WNT3A, WNT5A, WNT7A,
WNT7B, WRN, WT1, WTAP, WWC2, WWOX, WWP1, WWP2, WWTR1, XAF1, XBP1, XCL1, XIAP, XPO1, XRCC1, XRCC3, XRCC4, XRCC5, XRCC6, YAP1, YBX1, YEATS4, YY1, ZAP70, ZBTB16,
ZBTB32, ZBTB33, ZBTB46, ZDHHC18, ZDHHC23, ZDHHC5, ZEB1, ZEB2, ZFP36, ZFP36L1, ZFP42, ZFPM2, ZFX, ZGPAT, ZHX2, ZIC4, ZIC5, ZMYND10, ZNF143, ZNF217, ZNF264, ZNF281, ZNF296, ZNF326, ZNF423,
ZNF436, ZNF654, ZNRD2, ZRANB2, ZYX
